Organism: Homo sapiens
Source: Harmonizome dataset PFOCR Pathway Figure Associations 2024
Set type: pathway
Association: protein-pathway associations extracted from figures in published literature
Measurement: association by literature curation

Genes (7):
- CTNNB1 (catenin beta 1)
- DDIAS (DNA damage induced apoptosis suppressor)
- DUT (deoxyuridine triphosphatase)
- PAK1 (p21 (RAC1) activated kinase 1)
- PPME1 (protein phosphatase methylesterase 1)
- RAB6A (RAB6A, member RAS oncogene family)
- TUBGCP4 (tubulin gamma complex component 4)

Set: PMC10915378__F6
Neurodevelopmental and thalamocortical processes involved in epistasis driving spike‐and‐wave discharge (SWD) phenotypes in mice (Pathway Figure Optical Character Recognition, )
Study: PMC10915378
Link: https://pfocr.wikipathways.org/figures/PMC10915378__F6.html
